Structure: main olfactory bulb (part 7 of 8)
Species: Mus musculus
Database: Alliance of Genome Resources curated wild-type expression
Identifier: EMAPA:32809
Parent terms: part of olfactory lobe
Child terms with annotated genes: nucleus of lateral olfactory tract (15); main olfactory bulb subependymal zone (12); taenia tecta (13); main olfactory bulb layer (474)
Aspect: anatomical structure

Genes expressed here, continued:
- Rcor2: (TS28, RNA in situ) PMID:16602821; (TS23, RNA in situ) PMID:16602821
- Rdh10: (TS26, RNA in situ) PMID:18399539
- Rdh13 (retinol dehydrogenase 13 (all-trans and 9-cis)): (TS22, RNA in situ) PMID:14681479
- Rdm1: (TS27, RNA in situ) PMID:16033648
- Rdx: (TS28, RNA in situ) PMID:23229862
- Rec8: (TS22, RNA in situ) PMID:14681479
- Reep1: (TS26, RNA in situ) PMID:24051375
- Reln: (TS27, RNA in situ) PMID:9182958; (TS28, RNA in situ) PMID:9182958; 10 more
- Rere: (TS27, RNA in situ) PMID:15618518
- Resp18: (TS23, RNA in situ) PMID:16602821; (TS28, RNA in situ) PMID:16602821
- Rest: (TS23, RNA in situ) PMID:16602821; (TS28, RNA in situ) PMID:16602821
- Ret: (TS28, RT-PCR); (TS27, RNA in situ) PMID:15618518
- Rev3l: (TS22, RNA in situ) PMID:14681479
- Rexo1: (TS28, RNA in situ) PMID:16602821; (TS23, RNA in situ) PMID:16602821
- Rexo5: (TS27, RNA in situ) PMID:16033648
- Rfc1: (TS27, RNA in situ) PMID:15618518
- Rfx1 (regulatory factor X, 1 (influences HLA class II expression)): (TS27, RNA in situ) PMID:15618518
- Rfx3: (TS27, RNA in situ) PMID:15618518
- Rfx7: (TS22, RNA in situ) PMID:14681479
- Rfxank: (TS28, RNA in situ) PMID:16602821; (TS23, RNA in situ) PMID:16602821
- Rgl2: (TS28, RT-PCR)
- Rgmb: (TS22, RNA in situ) PMID:34321999; (TS22, RNA in situ) PMID:15053976
- Rgs2: (TS28, knock-in reporter); (TS28, RT-PCR)
- Rgs3: (TS28, RT-PCR) PMID:12036301
- Rgs4: (TS28, RT-PCR)
- Rgs5 (regulator of G-protein signaling 5): (TS28, RT-PCR)
- Rgs8: (TS28, RNA in situ) PMID:16602821
- Rgs9: (TS23, RNA in situ) PMID:16602821; (TS28, RNA in situ) PMID:16602821
- Rhbdl3: (TS28, RNA in situ) PMID:16602821
- Rheb: (TS28, RNA in situ) PMID:16602821; (TS23, RNA in situ) PMID:16602821
- Rhod: (TS28, RT-PCR)
- Rhoj: (TS28, RNA in situ) PMID:16602821; (TS23, RNA in situ) PMID:16602821
- Rian (RNA imprinted and accumulated in nucleus): (TS23, RNA in situ) PMID:16602821; (TS28, RNA in situ) PMID:16602821
- Rida: (TS28, RT-PCR)
- Rims4: (TS23, RNA in situ) PMID:16602821; (TS28, RNA in situ) PMID:16602821
- Ring1: (TS26, RNA in situ) PMID:16786585
- Rmst (rhabdomyosarcoma 2 associated transcript (non-coding RNA)): (TS28, northern) PMID:20062813
- Rn7sk (RNA, 7SK, nuclear): (TS27, RNA in situ) PMID:16033648
- Rnase1: (TS28, RT-PCR)
- Rnaseh1: (TS23, RNA in situ) PMID:16602821; (TS28, RNA in situ) PMID:16602821
- Rnd3: (TS28, RNA in situ) PMID:16602821; (TS23, RNA in situ) PMID:16602821
- Rnf10: (TS28, knock-in reporter) PMID:24194600
- Rnf11: (TS22, RNA in situ) PMID:14681479
- Rnf130: (TS28, RNA in situ) PMID:16602821
- Rnf149: (TS22, RNA in situ) PMID:14681479
- Rnf166: (TS28, RNA in situ) PMID:33130818
- Rnf169: (TS28, RNA in situ) PMID:15226823
- Rnf180: (TS25, RNA in situ) PMID:18363970
- Rnf19a: (TS27, RNA in situ) PMID:15618518
- Rnf2: (TS26, RNA in situ) PMID:16786585
- Rnf31: (TS25, RNA in situ) PMID:14678832
- Rnf4: (TS27, RNA in situ) PMID:15618518
- Rnpep: (TS27, RNA in situ) PMID:16033648
- Rnpepl1 (arginyl aminopeptidase (aminopeptidase B)-like 1): (TS23, RNA in situ) PMID:16602821; (TS28, RNA in situ) PMID:16602821
- Rnps1: (TS27, RNA in situ) PMID:16033648
- Robo1: (TS22, RNA in situ) PMID:10102269
- Robo2: (TS24, immunohistochemistry) PMID:17715346; (TS23, RNA in situ) PMID:16602821; 2 more
- Robo3: (TS21, immunohistochemistry) PMID:30697732
- Rogdi (rogdi homolog): (TS23, RNA in situ) PMID:16602821; (TS28, RNA in situ) PMID:16602821
- Rora: (TS23, RNA in situ) PMID:16602821; (TS28, RT-PCR); 1 more
- Rorb: (TS22, RNA in situ) PMID:14681479; (TS22, RNA in situ) PMID:17953485; 1 more
- Rpl5: (TS27, RNA in situ) PMID:16033648
- Rpn1: (TS22, RNA in situ) PMID:14681479
- Rpn2: (TS22, RNA in situ) PMID:14681479
- Rpp14: (TS22, RNA in situ) PMID:14681479
- Rpp25: (TS22, RNA in situ) PMID:14681479
- Rps25: (TS23, RNA in situ) PMID:16602821; (TS28, RNA in situ) PMID:16602821
- Rps27: (TS23, RNA in situ) PMID:16602821; (TS28, RNA in situ) PMID:16602821
- Rps29: (TS28, RT-PCR)
- Rps4x: (TS28, RT-PCR)
- Rps6ka1: (TS23, RNA in situ) PMID:16602821; (TS28, RNA in situ) PMID:16602821
- Rps6ka2: (TS22, RNA in situ) PMID:14681479
- Rps6ka3: (TS23, RNA in situ) PMID:16602821; (TS28, RNA in situ) PMID:16602821
- Rpsa: (TS28, RT-PCR)
- Rptor: (TS23, RNA in situ) PMID:16602821; (TS28, RNA in situ) PMID:16602821
- Rras: (TS28, RT-PCR)
- Rrm1: (TS22, RNA in situ) PMID:14681479
- Rrm2: (TS22, RNA in situ) PMID:14681479
- Rrm2b: (TS22, RNA in situ) PMID:14681479
- Rrp8: (TS28, RNA in situ) PMID:16602821; (TS23, RNA in situ) PMID:16602821
- Rsrp1: (TS23, RNA in situ) PMID:16602821; (TS28, RNA in situ) PMID:16602821
- Rtkn: (TS28, RT-PCR)
- Rtn2: (TS22, RNA in situ) PMID:14681479; (TS28, RNA in situ) PMID:16602821; 1 more
- Rtn3: (TS27, RNA in situ) PMID:15618518
- Rtn4: (TS28, RT-PCR) PMID:22860215; (TS27, RNA in situ) PMID:15618518; 1 more
- Rtn4r: (TS28, RT-PCR) PMID:14614146
- Rubcn: (TS28, RNA in situ) PMID:16602821; (TS23, RNA in situ) PMID:16602821
- Rufy2: (TS27, RNA in situ) PMID:16033648
- Rufy3: (TS28, knock-in reporter) PMID:24194600; (TS28, RNA in situ) PMID:16602821
- Rundc1: (TS28, RNA in situ) PMID:16602821
- Runx1: (TS27, RNA in situ) PMID:15618518
- Runx1t1: (TS22, RNA in situ) PMID:14681479; (TS28, RNA in situ) PMID:16602821
- Runx3 (runt related transcription factor 3): (TS27, RNA in situ) PMID:15618518
- Rxrg: (TS22, RNA in situ) PMID:14681479
- Ryk: (TS28, RT-PCR); (TS22, RNA in situ) PMID:14681479
- Ryr1: (TS23, RNA in situ) PMID:10788707; (TS21, RNA in situ) PMID:10788707; 1 more
- Ryr3: (TS23, RNA in situ) PMID:10788707
- S100a10: (TS23, RNA in situ) PMID:16602821; (TS22, RNA in situ) PMID:14681479; 1 more
- S100b (S100 protein, beta polypeptide, neural): (TS22, immunohistochemistry) PMID:20881139; (TS28, immunohistochemistry) PMID:20830809
- S1pr1: (TS23, RNA in situ) PMID:16602821; (TS21, RNA in situ) PMID:12401212; 1 more
- S1pr2: (TS23, RNA in situ) PMID:16602821; (TS28, RNA in situ) PMID:16602821
- S1pr3 (sphingosine-1-phosphate receptor 3): (TS23, RNA in situ) PMID:16602821; (TS28, RNA in situ) PMID:16602821
- S1pr4: (TS28, RNA in situ) PMID:16602821; (TS28, RT-PCR); 1 more
- S1pr5: (TS28, RNA in situ) PMID:16602821; (TS23, RNA in situ) PMID:16602821
- Safb (scaffold attachment factor B): (TS27, RNA in situ) PMID:16033648
- Sall1: (TS22, RNA in situ) PMID:32857879
- Sall2: (TS28, RNA in situ) PMID:16602821; (TS23, RNA in situ) PMID:16602821
- Sall3: (TS21, RNA in situ) PMID:18260139; (TS25, RNA in situ) PMID:18260139; 2 more
- Sall4 (spalt like transcription factor 4): (TS28, RNA in situ) PMID:16602821; (TS23, RNA in situ) PMID:16602821
- Samd3: (TS22, RNA in situ) PMID:14681479; (TS22, RNA in situ) PMID:17953485
- Sap18 (Sin3A-associated polypeptide 18): (TS27, RNA in situ) PMID:15618518
- Sarm1: (TS28, RT-PCR) PMID:17724133
- Sars2: (TS22, RNA in situ) PMID:14681479
- Sart3: (TS27, RNA in situ) PMID:16033648
- Sat1: (TS22, RNA in situ) PMID:14681479
- Satb1: (TS22, RNA in situ) PMID:14681479
- Satb2 (special AT-rich sequence binding protein 2): (TS23, RNA in situ) PMID:16602821
- Sbk1 (SH3-binding kinase 1): (TS22, RNA in situ) PMID:14681479
- Sbno1: (TS28, RNA in situ) PMID:17045962
- Scaf4: (TS22, RNA in situ) PMID:14681479
- Scaf8: (TS27, RNA in situ) PMID:16033648
- Scd2: (TS22, RNA in situ) PMID:14681479
- Scg2: (TS23, RNA in situ) PMID:16602821; (TS28, RT-PCR); 2 more
- Scg3: (TS28, RT-PCR)
- Scg5: (TS28, RNA in situ) PMID:7824189
- Scgn: (TS28, western) PMID:20529129; (TS28, RT-PCR) PMID:20529129; 4 more
- Scn11a: (TS28, RT-PCR)
- Scn1b: (TS22, RNA in situ) PMID:34321999
- Scn9a: (TS28, RT-PCR)
- Scpep1: (TS28, RNA in situ) PMID:16602821
- Scrn1: (TS23, RNA in situ) PMID:16602821; (TS28, RNA in situ) PMID:16602821
- Scrt1: (TS27, RNA in situ) PMID:16773660; (TS23, RNA in situ) PMID:16602821; 1 more
- Scrt2: (TS28, RNA in situ) PMID:16773660; (TS28, RNA in situ) PMID:16602821; 2 more
- Sdc1: (TS24, RNA in situ) PMID:32857879
- Sdcbp: (TS28, RNA in situ) PMID:16602821
- Sdf4: (TS28, RT-PCR)
- Sdha: (TS22, RNA in situ) PMID:14681479
- Sdhb: (TS22, RNA in situ) PMID:14681479
- Sdhc: (TS22, RNA in situ) PMID:14681479
- Sdhd: (TS22, RNA in situ) PMID:14681479
- Sec11c: (TS22, RNA in situ) PMID:14681479
- Sec23a: (TS28, RNA in situ) PMID:16602821; (TS23, RNA in situ) PMID:16602821
- Sem1 (SEM1, 26S proteasome complex subunit): (TS22, RNA in situ) PMID:14681479; (TS28, RT-PCR)
- Sema3a: (TS23, RNA in situ) PMID:11027230; (TS22, RNA in situ) PMID:14681479; 1 more
- Sema3b: (TS23, RNA in situ) PMID:16602821; (TS28, RNA in situ) PMID:16602821
- Sema3c: (TS22, RNA in situ) PMID:14681479; (TS28, RNA in situ) PMID:16602821; 1 more
- Sema3f: (TS27, RNA in situ) PMID:20006658; (TS28, RNA in situ) PMID:20006658; 1 more
- Sema4a: (TS28, RNA in situ) PMID:16602821; (TS23, RNA in situ) PMID:16602821
- Sema4b: (TS23, RNA in situ) PMID:16602821; (TS28, RNA in situ) PMID:16602821
- Sema4c: (TS24, RNA in situ) PMID:7656991
- Sema4d (sema domain, immunoglobulin domain (Ig), transmembrane domain (TM) and short cytoplasmic domain, (semaphorin) 4D): (TS28, RNA in situ) PMID:16602821; (TS23, RNA in situ) PMID:16602821
- Sema4f (sema domain, immunoglobulin domain (Ig), TM domain, and short cytoplasmic domain): (TS28, RNA in situ) PMID:21945643; (TS22, immunohistochemistry) PMID:21945643
- Sema4g (sema domain, immunoglobulin domain (Ig), transmembrane domain (TM) and short cytoplasmic domain, (semaphorin) 4G): (TS27, RNA in situ) PMID:10495281
- Sema5a: (TS28, RT-PCR); (TS23, RNA in situ) PMID:16602821; 2 more
- Sema6a: (TS26, RNA in situ) PMID:9204478
- Sema6c (sema domain, transmembrane domain (TM), and cytoplasmic domain, (semaphorin) 6C): (TS27, immunohistochemistry) PMID:17029982; (TS28, immunohistochemistry) PMID:17029982; 2 more
- Sema6d: (TS28, RNA in situ) PMID:16602821
- Sema7a: (TS22, RNA in situ) PMID:14681479; (TS28, RNA in situ) PMID:16602821
- Senp2: (TS23, RNA in situ) PMID:16602821; (TS28, RNA in situ) PMID:16602821
- Sephs2: (TS22, RNA in situ) PMID:14681479
- Septin1: (TS28, western) PMID:32146512
- Septin3: (TS23, RNA in situ) PMID:16602821; (TS28, RNA in situ) PMID:16602821
- Septin4: (TS23, RNA in situ) PMID:16602821; (TS28, RNA in situ) PMID:16602821
- Septin5: (TS28, immunohistochemistry) PMID:14614146; (TS28, RT-PCR) PMID:14614146; 2 more
- Septin6: (TS23, RNA in situ) PMID:16602821; (TS28, RNA in situ) PMID:16602821
- Septin7: (TS22, RNA in situ) PMID:14681479
- Serf1: (TS28, RNA in situ) PMID:16602821
- Serpine2: (TS28, northern) PMID:8306878; (TS28, western) PMID:8306878; 2 more
- Serpinf1 (serine (or cysteine) peptidase inhibitor, clade F, member 1): (TS28, RNA in situ) PMID:16602821; (TS23, RNA in situ) PMID:16602821
- Serpinh1: (TS28, RNA in situ) PMID:16602821
- Sertad4b: (TS22, RNA in situ) PMID:14681479
- Sesn2: (TS28, RNA in situ) PMID:16602821
- Setbp1: (TS28, RNA in situ) PMID:16602821; (TS23, RNA in situ) PMID:16602821
- Setd1b: (TS27, RNA in situ) PMID:16033648
- Setd5 (SET domain containing 5): (TS22, RNA in situ) PMID:14681479
- Setdb1: (TS23, RNA in situ) PMID:16602821; (TS28, RNA in situ) PMID:16602821
- Setmar: (TS22, RNA in situ) PMID:14681479
- Sez6: (TS23, RNA in situ) PMID:16602821; (TS28, RNA in situ) PMID:16602821
- Sez6l: (TS28, RNA in situ) PMID:16602821; (TS23, RNA in situ) PMID:16602821
- Sf1: (TS27, RNA in situ) PMID:16033648; (TS28, RNA in situ) PMID:16602821; 1 more
- Sf3a1: (TS27, RNA in situ) PMID:16033648
- Sf3a3: (TS27, RNA in situ) PMID:16033648
- Sf3b1: (TS27, RNA in situ) PMID:16033648
- Sf3b3: (TS27, RNA in situ) PMID:16033648
- Sf3b4: (TS27, RNA in situ) PMID:16033648
- Sf3b6: (TS27, RNA in situ) PMID:16033648
- Sfn: (TS22, RNA in situ) PMID:14681479
- Sfpq: (TS27, RNA in situ) PMID:16033648
- Sfrp1: (TS28, RNA in situ) PMID:16602821; (TS22, RNA in situ) PMID:14681479; 1 more
- Sfrp2: (TS22, RNA in situ) PMID:14681479
- Sfswap: (TS23, RNA in situ) PMID:16602821; (TS28, RNA in situ) PMID:16602821
- Sgk3: (TS22, RNA in situ) PMID:14681479
- Sh2d3c (SH2 domain containing 3C): (TS22, immunohistochemistry) PMID:20881139; (TS21, RNA in situ) PMID:20881139; 1 more
- Sh3bgr: (TS22, RNA in situ) PMID:14681479
- Sh3gl2: (TS22, RNA in situ) PMID:10816441
- Sh3gl3: (TS22, RNA in situ) PMID:10816441
- Shank3: (TS28, RNA in situ) PMID:25852484
- Shc2: (TS28, western) PMID:15716419
- Shc3: (TS28, western) PMID:15716419; (TS28, RT-PCR)
- Shc4 (SHC (Src homology 2 domain containing) family, member 4): (TS24, RNA in situ) PMID:22948967
- Shh: (TS28, RNA in situ) PMID:16602821; (TS23, RNA in situ) PMID:16602821
- Shisa6: (TS28, RNA in situ) PMID:26623514
- Shisa7: (TS28, RNA in situ) PMID:26623514; (TS27, RNA in situ) PMID:26623514
- Shisa8: (TS27, RNA in situ) PMID:26623514; (TS28, RNA in situ) PMID:26623514
- Shisa9 (shisa family member 9): (TS28, RNA in situ) PMID:20185686; (TS26, RNA in situ) PMID:20185686
- Shoc2: (TS22, RNA in situ) PMID:34321999
- Shox2: (TS27, RNA in situ) PMID:15618518; (TS22, RNA in situ) PMID:32857879
- Shroom1: (TS22, RNA in situ) PMID:14681479
- Shroom4: (TS28, RT-PCR) PMID:16249884
- Shtn1: (TS27, immunohistochemistry) PMID:30332643; (TS24, immunohistochemistry) PMID:30332643; 1 more
- Siah1b: (TS22, RNA in situ) PMID:14681479
- Sik1: (TS22, RNA in situ) PMID:14681479
- Sim1: (TS28, RNA in situ) PMID:16602821
- Sim2: (TS24, RNA in situ) PMID:8812055
- Sin3a: (TS23, RNA in situ) PMID:21194568; (TS28, RNA in situ) PMID:16602821; 1 more
- Sin3b (transcriptional regulator, SIN3B (yeast)): (TS23, RNA in situ) PMID:16602821; (TS28, RNA in situ) PMID:16602821
- Sirpa: (TS28, RNA in situ) PMID:16602821; (TS22, RNA in situ) PMID:34321999; 1 more
- Sirt1: (TS28, RNA in situ) PMID:16602821; (TS23, RNA in situ) PMID:16602821
- Sirt6: (TS28, RNA in situ) PMID:16602821; (TS23, RNA in situ) PMID:16602821
- Sirt7: (TS23, RNA in situ) PMID:16602821; (TS28, RNA in situ) PMID:16602821
- Six2: (TS22, RNA in situ) PMID:14681479; (TS27, RNA in situ) PMID:15618518
- Six3: (TS25, RNA in situ) PMID:15973738; (TS28, RT-PCR) PMID:15973738; 4 more
- Skil: (TS23, RNA in situ) PMID:16602821; (TS28, RNA in situ) PMID:16602821
- Skp1: (TS27, RNA in situ) PMID:15618518
- Sla: (TS22, RNA in situ) PMID:17953485; (TS22, RNA in situ) PMID:14681479
- Slc11a1: (TS28, RT-PCR)
- Slc12a2: (TS22, immunohistochemistry) PMID:26110920
- Slc12a5: (TS28, RNA in situ) PMID:16602821; (TS22, immunohistochemistry) PMID:26110920; 3 more
- Slc12a9: (TS22, RNA in situ) PMID:14681479
- Slc13a2: (TS22, RNA in situ) PMID:14681479
- Slc13a3: (TS23, RNA in situ) PMID:16602821; (TS28, RNA in situ) PMID:16602821
- Slc14a1 (solute carrier family 14 (urea transporter), member 1): (TS22, RNA in situ) PMID:14681479
- Slc16a14 (solute carrier family 16 (monocarboxylic acid transporters), member 14): (TS22, RNA in situ) PMID:14681479
- Slc16a3 (solute carrier family 16 (monocarboxylic acid transporters), member 3): (TS28, RNA in situ) PMID:16602821; (TS23, RNA in situ) PMID:16602821
- Slc16a6: (TS28, RNA in situ) PMID:16602821; (TS23, RNA in situ) PMID:16602821
- Slc18a1: (TS28, RT-PCR)
- Slc19a1 (solute carrier family 19 (folate transporter), member 1): (TS22, RNA in situ) PMID:14681479
- Slc1a1 (solute carrier family 1 (neuronal/epithelial high affinity glutamate transporter, system Xag), member 1): (TS23, RNA in situ) PMID:16602821; (TS22, RNA in situ) PMID:14681479; 2 more
- Slc1a2: (TS28, RT-PCR)
- Slc1a3: (TS27, immunohistochemistry) PMID:18260139
- Slc1a6: (TS28, RNA in situ) PMID:16602821; (TS23, RNA in situ) PMID:16602821
- Slc20a1: (TS22, RNA in situ) PMID:14681479
- Slc22a13: (TS22, RNA in situ) PMID:14681479
- Slc22a17: (TS28, RNA in situ) PMID:16602821; (TS22, RNA in situ) PMID:14681479; 1 more
- Slc22a6: (TS28, RT-PCR)
- Slc23a2: (TS23, RNA in situ) PMID:16602821; (TS28, RNA in situ) PMID:16602821
- Slc23a3: (TS28, RT-PCR)
- Slc25a1: (TS28, RT-PCR) PMID:14614146
- Slc25a22: (TS22, RNA in situ) PMID:14681479
- Slc25a3: (TS22, RNA in situ) PMID:14681479
- Slc26a2: (TS28, RT-PCR)
- Slc27a1: (TS22, RNA in situ) PMID:14681479
- Slc27a3: (TS22, RNA in situ) PMID:14681479
- Slc29a1: (TS28, RNA in situ) PMID:16602821; (TS23, RNA in situ) PMID:16602821
- Slc29a4: (TS28, RNA in situ) PMID:17408864; (TS28, RT-PCR) PMID:17408864; 1 more
- Slc2a1: (TS28, RT-PCR)
- Slc2a12: (TS22, RNA in situ) PMID:14681479
- Slc2a3: (TS28, RNA in situ) PMID:16602821; (TS28, RT-PCR); 1 more
- Slc2a4 (solute carrier family 2 (facilitated glucose transporter), member 4): (TS28, western) PMID:10965149; (TS28, RT-PCR)
- Slc2a5: (TS23, RNA in situ) PMID:16602821
- Slc30a1: (TS22, RNA in situ) PMID:14681479
- Slc30a10: (TS28, RNA in situ) PMID:16602821; (TS23, RNA in situ) PMID:16602821
- Slc30a3: (TS28, RNA in situ) PMID:12401442; (TS26, RNA in situ) PMID:12401442; 1 more
- Slc31a1: (TS22, RNA in situ) PMID:14681479
- Slc32a1: (TS22, RNA in situ) PMID:14681479; (TS28, RNA in situ) PMID:16602821
- Slc35e4: (TS22, RNA in situ) PMID:14681479
- Slc35f2 (solute carrier family 35, member F2): (TS22, RNA in situ) PMID:14681479
- Slc35h1: (TS23, RNA in situ) PMID:16602821; (TS28, RNA in situ) PMID:16602821
- Slc38a10: (TS22, RNA in situ) PMID:14681479
- Slc39a1: (TS22, RNA in situ) PMID:14681479
- Slc39a3: (TS22, RNA in situ) PMID:14681479
- Slc3a1: (TS22, RNA in situ) PMID:14681479
- Slc41a3: (TS22, RNA in situ) PMID:14681479
- Slc43a3: (TS28, RNA in situ) PMID:16602821; (TS23, RNA in situ) PMID:16602821
- Slc45a4: (TS28, RNA in situ) PMID:16602821; (TS23, RNA in situ) PMID:16602821
- Slc4a10: (TS22, RNA in situ) PMID:14681479; (TS22, RNA in situ) PMID:34321999
- Slc4a3: (TS22, RNA in situ) PMID:14681479
- Slc4a8: (TS22, RNA in situ) PMID:14681479
- Slc5a3: (TS22, RNA in situ) PMID:14681479
- Slc61a1: (TS28, RT-PCR) PMID:27272503
- Slc67a1: (TS22, RNA in situ) PMID:14681479
- Slc6a1: (TS28, RT-PCR); (TS22, RNA in situ) PMID:14681479; 1 more
- Slc6a11: (TS28, RT-PCR)
- Slc6a12: (TS28, RT-PCR)
- Slc6a13: (TS28, RT-PCR)
- Slc6a17: (TS22, RNA in situ) PMID:14681479
- Slc6a3: (TS28, knock-in reporter) PMID:25071457; (TS28, knock-in reporter) PMID:15763133
- Slc6a4 (solute carrier family 6 (neurotransmitter transporter, serotonin), member 4): (TS23, RNA in situ) PMID:16602821; (TS28, RNA in situ) PMID:16602821
- Slc6a8: (TS22, RNA in situ) PMID:14681479
- Slc6a9: (TS28, RNA in situ) PMID:16602821; (TS28, RT-PCR)
- Slc72a1: (TS28, northern) PMID:9299464
- Slc7a14: (TS28, RNA in situ) PMID:16602821
- Slc7a4: (TS22, RNA in situ) PMID:14681479
- Slc7a8: (TS28, RT-PCR)
- Slc9a6 (solute carrier family 9 (sodium/hydrogen exchanger), member 6): (TS28, RT-PCR)
- Slc9a8: (TS22, RNA in situ) PMID:14681479
- Slco1c1: (TS23, RNA in situ) PMID:16602821; (TS28, RNA in situ) PMID:16602821
- Slco4c1: (TS22, RNA in situ) PMID:14681479
- Slit1: (TS26, RNA in situ) PMID:17715346; (TS24, RNA in situ) PMID:17715346; 2 more
- Slit2 (slit guidance ligand 2): (TS22, knock-in reporter) PMID:22912413; (TS27, knock-in reporter) PMID:22981605
- Slit3: (TS26, RNA in situ) PMID:17715346; (TS24, RNA in situ) PMID:17715346
- Slitrk1: (TS28, western) PMID:18794888; (TS26, RNA in situ) PMID:19924824
- Slitrk2: (TS23, RNA in situ) PMID:16602821; (TS28, RNA in situ) PMID:16602821; 1 more
- Slitrk3: (TS26, RNA in situ) PMID:19924824
- Slitrk4: (TS28, RT-PCR) PMID:19302145; (TS24, RT-PCR) PMID:19302145; 4 more
- Slitrk5: (TS26, RNA in situ) PMID:19924824
- Slk: (TS28, western) PMID:12480135
- Sltm: (TS27, RNA in situ) PMID:16033648
- Smad1 (SMAD family member 1): (TS22, RNA in situ) PMID:14681479
- Smad4: (TS23, RNA in situ) PMID:21194568
- Smad6: (TS23, RNA in situ) PMID:16602821; (TS28, RNA in situ) PMID:16602821
- Smarca1: (TS28, RNA in situ) PMID:16602821; (TS23, RNA in situ) PMID:16602821
- Smarca2: (TS23, RNA in situ) PMID:21194568; (TS26, RNA in situ) PMID:21194568
- Smarca4: (TS22, RNA in situ) PMID:14681479; (TS27, RNA in situ) PMID:15618518
- Smarcad1: (TS26, knock-in reporter) PMID:1489724; (TS26, RNA in situ) PMID:1489724
- Smarcd1: (TS27, RNA in situ) PMID:15618518
- Smarcd2: (TS27, RNA in situ) PMID:15618518
- Smarce1: (TS27, RNA in situ) PMID:15618518
- Smc2: (TS22, RNA in situ) PMID:14681479
- Smc4: (TS22, RNA in situ) PMID:14681479
- Smim11: (TS22, RNA in situ) PMID:14681479
- Smo: (TS28, RNA in situ) PMID:16602821; (TS23, RNA in situ) PMID:16602821
- Smpd1: (TS22, RNA in situ) PMID:14681479
- Smpd2: (TS22, RNA in situ) PMID:14681479
- Smpd3: (TS22, RNA in situ) PMID:14681479
- Smu1: (TS28, RNA in situ) PMID:16602821
- Snai1: (TS27, RNA in situ) PMID:15618518
- Snai2: (TS27, RNA in situ) PMID:15618518
- Snap25: (TS23, RNA in situ) PMID:16602821; (TS28, RNA in situ) PMID:16602821
- Snap47: (TS28, RNA in situ) PMID:16621800; (TS28, western) PMID:16621800
- Snap91: (TS28, RNA in situ) PMID:16602821; (TS23, RNA in situ) PMID:16602821
- Snca: (TS23, RNA in situ) PMID:16602821; (TS22, RNA in situ) PMID:34321999; 1 more
- Sncb (synuclein, beta): (TS28, RNA in situ) PMID:16602821; (TS23, RNA in situ) PMID:16602821; 1 more
- Sncg: (TS28, RNA in situ) PMID:16602821
- Snd1: (TS27, RNA in situ) PMID:16033648
- Snhg1: (TS23, RNA in situ) PMID:16602821; (TS28, RNA in situ) PMID:16602821
- Snrk: (TS28, RNA in situ) PMID:16602821; (TS23, RNA in situ) PMID:16602821
- Snrnp200: (TS27, RNA in situ) PMID:16033648
- Snrnp35: (TS27, RNA in situ) PMID:16033648
- Snrnp70: (TS27, RNA in situ) PMID:16033648
- Snrpa (small nuclear ribonucleoprotein polypeptide A): (TS27, RNA in situ) PMID:16033648
- Snrpa1: (TS27, RNA in situ) PMID:16033648
- Snrpe: (TS28, RNA in situ) PMID:16602821; (TS27, RNA in situ) PMID:16033648; 1 more
- Snrpf: (TS27, RNA in situ) PMID:16033648
- Snrpg: (TS27, RNA in situ) PMID:16033648
- Snw1: (TS22, RNA in situ) PMID:14681479
- Snx5: (TS28, RNA in situ) PMID:16602821; (TS23, RNA in situ) PMID:16602821
- Sod1: (TS28, RNA in situ) PMID:16602821; (TS22, RNA in situ) PMID:14681479; 1 more
- Sod2: (TS22, RNA in situ) PMID:14681479
- Son: (TS22, RNA in situ) PMID:14681479; (TS27, RNA in situ) PMID:16033648
- Sorbs1: (TS28, RNA in situ) PMID:16602821; (TS23, RNA in situ) PMID:16602821
- Sorcs1: (TS22, RNA in situ) PMID:11201086; (TS27, RNA in situ) PMID:24715575
- Sorcs2 (sortilin-related VPS10 domain containing receptor 2): (TS28, RNA in situ) PMID:24715575; (TS27, RNA in situ) PMID:24715575
- Sorcs3: (TS24, RNA in situ) PMID:24715575; (TS22, RNA in situ) PMID:24715575; 2 more
- Sorl1: (TS24, RNA in situ) PMID:9510025
- Sort1: (TS23, RNA in situ) PMID:16602821; (TS28, RNA in situ) PMID:16602821
- Sos1: (TS23, RNA in situ) PMID:16602821; (TS28, RNA in situ) PMID:16602821
- Sostdc1: (TS23, RNA in situ) PMID:16602821; (TS28, RNA in situ) PMID:16602821
- Sowaha: (TS22, RT-PCR) PMID:18799682
- Sox1: (TS22, RNA in situ) PMID:14681479; (TS28, RT-PCR)
- Sox11: (TS23, RNA in situ) PMID:16602821; (TS28, RT-PCR); 3 more
- Sox17: (TS28, RNA in situ) PMID:16602821; (TS23, RNA in situ) PMID:16602821
- Sox2: (TS28, RT-PCR); (TS22, RNA in situ) PMID:14681479
- Sox2ot: (TS28, RNA in situ) PMID:19767420
- Sox3: (TS28, immunohistochemistry) PMID:23665444; (TS22, RNA in situ) PMID:14681479
- Sox4: (TS22, RNA in situ) PMID:14681479; (TS28, RT-PCR)
- Sox4os: (TS28, RT-PCR) PMID:26802803
- Sox5: (TS22, RNA in situ) PMID:14681479; (TS28, RT-PCR)
- Sox6: (TS28, RT-PCR)
- Sox8: (TS28, RT-PCR); (TS22, knock-in reporter) PMID:11564878
- Sox9: (TS22, RNA in situ) PMID:14681479; (TS28, RT-PCR); 3 more
- Sp7: (TS27, RNA in situ) PMID:15618518
- Sp8: (TS22, RNA in situ) PMID:34321999; (TS21, immunohistochemistry) PMID:28449024; 1 more
- Spag5: (TS22, RNA in situ) PMID:14681479
- Spag9: (TS23, RNA in situ) PMID:16602821; (TS28, RNA in situ) PMID:16602821
- Sparc: (TS28, immunohistochemistry) PMID:18366138
- Sparcl1: (TS28, RNA in situ) PMID:16602821
- Spast: (TS22, RNA in situ) PMID:14681479
- Spata2: (TS23, RNA in situ) PMID:16602821; (TS28, RNA in situ) PMID:16602821
- Spcs1: (TS22, RNA in situ) PMID:14681479
- Spcs2 (signal peptidase complex subunit 2 homolog (S. cerevisiae)): (TS22, RNA in situ) PMID:14681479
- Spen (spen family transcription repressor): (TS27, RNA in situ) PMID:16033648
- Sphk2: (TS22, RNA in situ) PMID:14681479
- Sphkap: (TS22, RNA in situ) PMID:34321999
- Spi1: (TS22, RNA in situ) PMID:14681479
- Spint1: (TS28, RT-PCR) PMID:20152175
- Spint2: (TS22, RNA in situ) PMID:34321999; (TS28, RT-PCR) PMID:20152175
- Spock3: (TS28, RNA in situ) PMID:16602821; (TS23, RNA in situ) PMID:16602821
- Spon1: (TS26, RNA in situ) PMID:10409509
- Spp1 (secreted phosphoprotein 1): (TS28, RNA in situ) PMID:16602821
- Sppl3: (TS28, RNA in situ) PMID:16602821; (TS23, RNA in situ) PMID:16602821
- Spr: (TS22, RNA in situ) PMID:14681479
- Sprr2a1: (TS28, RNA in situ) PMID:16602821; (TS23, RNA in situ) PMID:16602821
- Sptlc2 (serine palmitoyltransferase, long chain base subunit 2): (TS22, RNA in situ) PMID:14681479
- Sqle: (TS28, RT-PCR)
- Sqstm1: (TS28, RT-PCR)
- Src (src proto-oncogene, non-receptor tyrosine kinase): (TS28, RT-PCR); (TS22, immunohistochemistry) PMID:20881139
- Srebf1: (TS22, RNA in situ) PMID:14681479
- Srek1: (TS27, RNA in situ) PMID:16033648
- Srek1ip1: (TS27, RNA in situ) PMID:16033648
- Srgap2: (TS28, RNA in situ) PMID:16602821; (TS23, RNA in situ) PMID:16602821
- Srgap3: (TS28, RNA in situ) PMID:16602821; (TS22, RNA in situ) PMID:14681479; 1 more
- Srm: (TS22, RNA in situ) PMID:14681479
- Srms: (TS28, RT-PCR)
- Srpk1 (serine/arginine-rich protein specific kinase 1): (TS22, RNA in situ) PMID:14681479
- Srrm1 (serine/arginine repetitive matrix 1): (TS27, RNA in situ) PMID:16033648; (TS23, RNA in situ) PMID:16602821; 1 more
- Srsf1 (serine and arginine-rich splicing factor 1): (TS28, RNA in situ) PMID:16602821; (TS23, RNA in situ) PMID:16602821; 1 more
- Srsf10: (TS27, RNA in situ) PMID:16033648
- Srsf11: (TS27, RNA in situ) PMID:16033648
- Srsf2: (TS27, RNA in situ) PMID:16033648
- Srsf4: (TS27, RNA in situ) PMID:16033648
- Srsf5: (TS27, RNA in situ) PMID:16033648
- Srsf6 (serine and arginine-rich splicing factor 6): (TS27, RNA in situ) PMID:16033648
- Srsf9: (TS27, RNA in situ) PMID:16033648
- Ssb: (TS27, RNA in situ) PMID:16033648
- Ssbp3: (TS28, RNA in situ) PMID:16602821; (TS23, RNA in situ) PMID:16602821; 1 more
- Ssh1: (TS28, RNA in situ) PMID:14531860
- Ssh2 (slingshot protein phosphatase 2): (TS28, RNA in situ) PMID:14531860
- Ssh3: (TS28, RNA in situ) PMID:14531860
- Sst: (TS28, knock-in reporter) PMID:24194600; (TS24, immunohistochemistry) PMID:19177517
- Sstr1: (TS28, RT-PCR); (TS23, RNA in situ) PMID:16602821; 1 more
- Sstr2: (TS23, RNA in situ) PMID:16602821; (TS28, RNA in situ) PMID:16602821; 1 more
- Sstr3: (TS28, RT-PCR)
- Sstr4: (TS28, RT-PCR); (TS23, RNA in situ) PMID:16602821; 1 more
- St14: (TS28, RT-PCR) PMID:20152175
- St3gal3: (TS22, RNA in situ) PMID:14681479
- St6gal1: (TS22, RNA in situ) PMID:14681479
- St6galnac5: (TS22, RNA in situ) PMID:14681479
- St8sia1: (TS22, RNA in situ) PMID:14681479; (TS28, RT-PCR)
- St8sia2: (TS28, RNA in situ) PMID:16602821; (TS27, northern) PMID:9231707; 1 more
- St8sia4: (TS27, northern) PMID:9231707
- Stag2: (TS22, RNA in situ) PMID:14681479
- Stam2: (TS26, knock-in reporter) PMID:22143071; (TS24, knock-in reporter) PMID:22143071; 4 more
- Stat1: (TS28, RT-PCR)
- Stat3: (TS28, RT-PCR)
- Stat5a: (TS28, RT-PCR); (TS28, RNA in situ) PMID:16602821; 1 more
- Stat5b: (TS28, RT-PCR)
- Stau1: (TS28, RNA in situ) PMID:16602821; (TS27, RNA in situ) PMID:16033648; 1 more
- Stau2 (staufen double-stranded RNA binding protein 2): (TS28, RNA in situ) PMID:16602821; (TS27, RNA in situ) PMID:16033648
- Stc1: (TS22, RNA in situ) PMID:34321999
- Steap1: (TS23, RNA in situ) PMID:16602821; (TS28, RNA in situ) PMID:16602821
- Stil: (TS22, RNA in situ) PMID:14681479
- Stk17b: (TS28, RNA in situ) PMID:16517594
- Stk25: (TS22, RNA in situ) PMID:14681479
- Stmn2: (TS23, RNA in situ) PMID:21194568
- Stmn3: (TS22, RNA in situ) PMID:14681479
- Stmn4: (TS22, RNA in situ) PMID:14681479
- Stra6: (TS28, RNA in situ) PMID:16602821; (TS23, RNA in situ) PMID:16602821
- Stradb: (TS23, RNA in situ) PMID:16602821; (TS28, RNA in situ) PMID:16602821
- Strbp: (TS27, RNA in situ) PMID:16033648
- Strn: (TS28, RNA in situ) PMID:16602821; (TS23, RNA in situ) PMID:16602821
- Stx1a: (TS27, immunohistochemistry) PMID:20881139
- Stx1b: (TS27, immunohistochemistry) PMID:20881139
- Stx3: (TS28, RNA in situ) PMID:16602821
- Stx4a: (TS28, RNA in situ) PMID:16602821; (TS23, RNA in situ) PMID:16602821
- Stxbp1: (TS28, western) PMID:32073399
- Sub1: (TS27, RNA in situ) PMID:16033648
- Sucla2: (TS22, RNA in situ) PMID:14681479
- Suclg1: (TS22, RNA in situ) PMID:14681479
- Suclg2: (TS22, RNA in situ) PMID:14681479
- Sufu: (TS28, RNA in situ) PMID:16602821; (TS23, RNA in situ) PMID:16602821
- Sult2b1: (TS22, RNA in situ) PMID:14681479
- Suox: (TS22, RNA in situ) PMID:14681479
- Supt16: (TS22, RNA in situ) PMID:14681479
